Organism: Arabidopsis thaliana
Source: Plant Cistrome DAP-seq (O'Malley et al. 2016) (part 1 of 2)
Assay: DAP-seq on native, methylated leaf genomic DNA
Peaks: 20844
Target rule: peak summit from 1,000 bp upstream to 200 bp downstream of the gene start

Genes with a peak near their start (4959):
P1R1, AT3G28230, AT1G72120, SWEET10, AT1G56242, AT5G65495, AT1G23510, CCR2, AT2G19150, MAC5C, E1 ALPHA, AKR4C10, OMT1, HDA7, AT5G09655, AT1G14950, LKP2, CSLB04, AT1G49220, AT5G47550, AREB3, AT5G39990, AT1G16040, AT5G09711, MYB3,
AT1G79620, AT3G22510, BGLU8, ATFP8, POM1, AT5G61830, KCS19, AT1G50950, AT5G41605, AT5G06660, AT5G63930, AT2G47120, CLE2, EMB2421, ENODL16, AT1G51560, AT4G24973, PUP19, HSP91, EB1C, AT3G18930, APK2A, AT3G60850, RFO1, LNO1,
AT5G62280, SP1L3, DREB19, AT2G17340, AT5G10830, AT1G27900, AT5G31412, AT2G46230, AAO3, OPT6, AT3G46410, RPS10, AT1G74330, BIM3, AT3G47630, AT3G07270, AT3G57770, DUO1, AT3G25660, MYB86, AT1G73110, AT3G61545, AT4G24840, AT3G55760, TLP7,
AT2G21930, AGL95, AT5G06755, AT1G06340, AT3G42570, NUP1, AT1G23880, AT2G25130, AT2G38690, AT1G31690, FRO6, CAX4, AT5G50860, SMP1, PIN7, AT3G49770, TEJ, AT3G04270, AT4G28181, GDAP1, PSP, AT5G64170, AT5G61610, XPL1, RALFL21,
AT4G32430, AT1G56080, AT1G11710, AT1G61260, AT1G75060, MAPKKK19, AT1G47400, AT3G27050, AT4G10930, TPK4, AT3G15870, AT1G64490, MEE44, AGD9, AT2G42860, AT2G05500, SPPL1, RD20, AT3G03360, AT1G51270, AT1G09820, AT3G14870, GFAT, HAT3.1, AT4G18395,
LAG1, PIRL1, AT3G53310, AT4G28088, SEP1, TFIIB, SCRL15, AT2G41790, AT4G16748, RRS1, AT3G15710, RLP57, QWRF8, AT4G12290, DABB1, AT3G44610, GSTF2, NF-YB12, AT5G26280, AT4G17350, CRK27, AT4G20920, CLP2, TOC75-I, BGLU28,
AT2G33180, AT5G26090, AT4G25800, WRKY25, AT5G65620, EMB975, TPD1, AT4G37295, AT2G04090, AT1G26240, ROPGEF3, AT5G04885, PRA1.B2, AT1G06120, AT1G52855, GPX1, AT1G52565, AT2G39490, AT1G03010, PWD, FZF, AT4G29100, AT1G23160, ASML2, AT1G04500,
NPGR2, AT4G28400, AT2G28090, ERF4, BLOS2, AT3G46270, AT1G51380, AT3G06410, AT1G02370, DL1C, AT1G66850, C/VIF2, AT3G15460, AT4G26130, AT5G12940, AT5G01660, PRK1, MKK10, AT3G44790, AT3G04170, AT5G06750, AT1G19025, AT1G34160, AT4G19430, AT5G19940,
GSTU14, MIR864, AT3G54310, AT3G16510, AT3G29036, APG12B, SIG4, TLL1, AT1G21540, AT2G39500, AT5G54880, AT1G56415, AT2G39420, AT2G26970, ZIP10, AT2G30230, AT1G52380, MURE, IAA15, GSTF6, AT1G03743, AT5G23989, AT5G62900, VTE5, SDR2,
AT1G79060, SNRK2.7, NF-YB6, AT1G23050, HAI2, AT2G20480, AT1G74730, PGY1, AT1G05060, BZIP24, MIR391, AT1G74010, ACR8, AT5G19930, CINV1, AT4G05150, AT4G32380, AACT1, AT5G01440, UBC18, AT5G20370, AT5G10235, SPL11, AT3G15548, AT3G57850,
ERD10, EMB3127, AT3G52550, AT4G01090, 3xHMG-box1, AT5G46920, AT4G15680, EMB2775, AT3G08840, AT5G16250, mMDH1, AT2G39670, EXO70H3, AT4G21903, PDE247, BIK1, MIND, AT5G63380, AT3G11420, NAGS1, AT3G26040, iqd8, AT4G34220, AT1G01540, AT4G04200,
AtRZ-1c, IMPA-7, NOL, AT1G04680, AT1G28570, AT2G16630, ERD14, SHA, AT1G44990, AT5G67350, AT1G50510, AT1G55625, AT5G47350, AT1G29720, AT3G13223, AT4G00872, PAD2, AT1G07700, AT5G24390, LNG1, PARP1, AT5G07020, AT2G38646, MYB72, TPS21,
ABCI21, AT1G70100, DIC3, PUR4, EBS3, TBL30, AT1G50020, INDH, AT3G17140, FBH3, AT1G05510, AT3G25870, AT1G33860, AT2G35460, AT3G15860, AT1G14910, AT5G55508, AT2G18969, HR3, AT1G78730, HA4, PRMT11, AT5G19340, AT2G23020, AT4G26470,
ABCG18, AT5G57770, AT2G16750, AT2G35580, AT3G57310, AT3G47980, GCS1, OFP16, HVA22K, TOM7-2, AT1G27280, AT5G47590, AT2G38240, AT5G20736, PTAC12, TTL1, AT3G46840, NRPB1, AT3G49210, AT5G03120, AT1G15230, SOT12, APP1, AT1G05280, SKS1,
AT1G05650, AGL21, AT4G24920, AT4G33560, SOM, PLT2, AT2G02840, ATM1, GAD5, AT3G23620, AT3G10986, RGTA2, AT2G16365, AT2G43610, AT1G33840, NRPD2B, AT5G51410, AT2G03250, AT1G55546, QKY, AT2G28660, AT3G61770, NF-YB13, HSP17.6II, AT5G39230,
AT4G30650, AT5G42110, AT5G28740, RH1, LPP2, AT2G25460, PIS1, ROXY1, IDL2, LpxK, DRNL, AT2G34890, SWAP70, AT3G02590, RHL41, AT1G49245, AT1G15002, RHA1B, AT2G19540, BAN, AT1G26916, AT4G34780, MEMB11, J2, STP6,
AT3G26480, PSAT1, AT2G43745, AT3G11415, AT1G68570, PUB8, AT4G17360, AT4G35670, GulLO1, AT1G17410, AT2G25300, ATAN11, AT1G13500, ATARCA, AT1G65342, HSP1, XTH10, ADK1, GK-1, ftsh7, AT1G28630, AT5G10070, DGAT3, AT1G74780, AT3G12020,
AT3G53010, AT1G32290, AT5G24250, AT3G54470, AT2G29500, AT4G34550, NRT1.7, AT3G50160, AT5G16360, AT1G06270, AT4G26340, RACK1C_AT, MBD1, AT5G39865, NET1B, AT4G25980, AT4G22160, AT4G01990, BCAT-1, AT2G38950, AT5G63370, AT4G10070, AT4G27240, AT2G02870, TED4,
AT5G44600, AT2G32360, AT4G08580, AT1G23750, AT2G28460, AT3G11385, AT5G13770, ATCSLB05, LGO, GSR2, AT4G18450, NHX1, ADR1, AT2G44290, AT1G01250, AT3G29034, SERAT1;1, UVI4, AT4G39300, SWP, AT3G20150, AT1G19115, FTSH8, AT5G10690, AT1G06260,
AT1G80990, AT3G30820, AT4G22090, SHN2, WRKY24, AT5G13500, AT3G07720, AT3G44380, AT4G01310, GSTU5, MIZ1, AT3G04545, IPT8, UGT76C2, AGD6, SEP2, AT5G63270, ERD15, ATCES1, CRF6, AT2G43865, AT5G16285, AGF2, AT5G02000, AT1G76370,
AT5G14280, AT1G28710, AT1G28640, AT4G13110, EDA10, SK 11, AT3G14340, AT1G03320, AT1G63130, AT5G02440, AT5G24070, AT4G32640, LAC10, AT4G29570, CYP77A9, DNF, RABA4D, AT2G37980, NAC061, AT3G46540, AT1G51410, AT2G43230, AT4G40011, ROPGEF9, SVR1,
XCP1, AT2G19572, AT3G16590, AT3G13930, AT1G56040, ABCG20, AT3G09505, AT3G13224, AT5G49900, AT1G71290, HDA18, AT3G62260, AT5G40540, AT5G38212, AT1G80640, PUT4, AAP8, AT3G59340, MIR169c, UGT71C4, AT3G49150, AT2G47844, WLIM2b, ASL5, LAP6,
AT3G12420, AT4G36850, HB33, AT5G35570, DWF4, MCC1, AT2G42990, AT2G01422, VSP2, GAMMA-ADAPTIN 1, URO, AT4G38100, AT1G02305, AT3G08820, AT1G16025, AT2G16270, AT3G03290, AT5G01140, ICR1, AT4G30660, AT1G51000, AtCaN2, BGLU7, LBD33, FRO7,
NUDX15, AT5G37540, OSB4, AT5G49170, AT2G14289, AT4G30250, EDA3, AT5G05420, TOM20-2, AT1G54650, MYB28, AT3G51057, AT2G15000, AT4G09430, AT1G05805, ABF3, AT3G26470, AT5G58030, AT3G21390, AT4G35030, AT5G51540, AT4G19090, AT5G12460, AT5G42700, MIR398c,
AT5G13917, AT1G56345, MPK2, DAD1, AT2G31215, AT3G11780, AT1G65170, ZFP11, AT2G21920, RLM1, RS31, MYB120, TLP1, PGSIP6, ALMT1, GH9B12, AT5G54830, AT1G52750, AT5G38050, CYP704A2, TGG3, HOS15, AT3G50280, RSH4, CYCD3;2,
AT1G50880, AT3G57800, AT1G73980, AT4G31250, AT5G19750, AT1G76360, AT5G07040, AT1G32760, AT3G20300, AT3G44080, MBD9, MVD1, AT1G16270, AT5G23610, AT4G29710, AT2G22320, AT2G07215, AT1G20950, AT5G51340, AT2G13630, AT1G13640, HB-2, BBM, TCP9, AT2G22122,
AT3G57980, SHV3, AT5G18850, PIP5K1, AT2G43310, sks5, AT1G22910, AT3G58670, SYP72, AT5G01365, NAMT1, AT5G22620, MUB1, AT5G54480, AT2G36480, AT3G52130, AT2G45860, emb2204, AT5G43460, AT2G41870, AT2G30780, AT2G30630, AT1G62880, AT3G58630, AT1G77270,
AT4G36190, LBD39, AT2G43139, GER2, AT1G68905, TCH3, CARAB-AK-LYS, AT5G23480, SIS, YUC8, NTMC2T6.1, CSY1, AT3G04330, KAO2, EXPA1, THA1, AT4G38200, AT3G07340, bHLH39, AT1G24090, MSRB7, AT1G28030, AT5G36160, UREG, AT3G17152,
AT1G71090, AT3G23850, CPK18, PGM2, ATLP-1, AT1G74130, AT2G20550, AT1G08592, HSP60-2, AT1G55915, AT1G52220, SRF8, AT2G37050, AtSPO22, PME5, BZIP49, NAC038, Y14, AT5G56440, AT5G23200, AT1G48190, CMT2, AT1G51970, AT5G44950, FBL17,
AT4G34215, AT5G07940, AT3G05220, ADS1, AT1G31335, FOLT1, FHIT, AT1G66820, AT5G44330, AT5G22280, WRKY42, AT5G15520, AT1G18770, PUP2, AT2G43141, AT5G18730, MYB80, AT2G45600, AT1G78020, AT1G36940, ATOEP16-2, IAA2, AT2G42290, AT3G52350, AT1G60010,
AT3G62940, LOX6, EMB3101, AT3G06220, AT3G03350, AT1G14820, GPAT7, SDG11, ACHT1, AT1G47480, AT2G07200, AT5G13900, AT2G33205, ETP1, FBD1, AT5G13400, AT4G34950, AT5G19970, MAKR1, AT5G07400, AT2G37435, AT3G61670, AT1G67920, RALFL33, AT1G14250,
AT5G16810, AT5G43066, COPT1, AT5G53820, AT3G06125, AT3G18180, GTG2, AT1G49520, ALDH2B7, AT2G37650, AR401, AT3G09580, AT1G21550, VND1, LZF1, OTP43, AT4G27980, AT5G21378, CYP79A3P, AT3G11460, AT5G20970, AT3G58410, AT3G47830, AT2G36440, HYD1,
AT5G15050, AT4G22620, AT2G32310, SR1, MLP168, AT1G56150, ZIP7, AT1G23660, AT2G32170, AT1G23300, PAP2, ARI1, AT5G23035, AT1G15370, AT4G02360, ACL, AT1G27090, MIR169h, AT5G18550, AT2G40260, CRK14, AT5G10020, AT1G65560, LSMT-L, FER2,
AT4G25780, GRF1, CYP94D1, AT3G54500, AT4G24590, AT2G16790, MED32, AT1G16360, LAC2, AT3G05425, AT1G12570, AT3G44430, CJD1, PAR1, NADP-ME1, AT1G43630, AT5G17980, AT2G40440, AT2G41360, AT1G17500, PME3, AT1G49150, AT3G43750, emb1427, AT1G79470,
AT3G51980, AT1G48180, AT3G21900, AT1G43171, U60.2F, EDA5, AT4G16670, FTSZ2-2, ABCF2, AT4G27720, AT4G35263, YAK1, AT1G24530, AT2G13623, AT3G22072, AT3G13990, SWC2, APRL7, AT1G03020, HAB1, AT3G27360, AT2G24250, AT1G47980, AT5G49000, COR47,
AT4G09587, GSTT2, AT1G01910, AT4G04680, AT5G48780, AT2G19710, AT1G22160, AT4G32378, AT3G44630, AT5G26290, AT2G03410, AT1G50603, OCP3, PBC2, AT1G21695, KIN2, FADA, AT1G67590, AT4G38225, AT3G61210, bHLH121, AT3G58440, ATLIG4, MT2A, RTFL7,
OTP70, AT3G53470, AT5G46600, AT4G37550, AT2G42910, HPR3, AT2G14288, AT5G30520, PUB45, ATE1, BHLH101, AT3G45710, AT2G39630, AT1G13760, AT2G45670, AT3G21400, DMP2, AT2G26865, AT3G02700, AT3G23350, AT2G35612, AGL44, AT2G28540, AT3G15180, AT4G15660,
AT4G26550, RK2, AT3G01085, AT3G26235, CLE26, AT2G20330, AT3G44784, AT1G08440, MEF19, AT1G26100, AT1G11670, AT1G04790, AT3G01820, ACA4, AT1G78910, AT1G78265, AT1G18382, NAR1, AT1G01300, AT3G62735, CLE6, RIP4, CPK16, COPT3, GRF11,
PTAC3, PRP40C, AT5G02950, AT5G63087, NAC015, HSF3, AT5G63085, AT3G45540, AT5G46720, NUDT9, PATL2, AT4G33945, AT3G15010, RPS1, AT2G37780, AT3G52740, KCS3, AT1G08580, RECA1, AT1G78040, RAV2, AT2G03260, MGP4, VPS37-1, AT2G28085,
AT1G73560, AT2G33855, ELI3-1, AT5G61300, AT4G19980, AT2G43870, AT1G71280, HB22, AT1G73090, BCCP2, AT4G36610, AT1G12150, AT4G22350, AT2G16580, AT1G21630, AT1G53760, LCR4, PRP39, AT4G37510, HA7, AT1G48195, LAX2, AT2G19970, AT1G75490, LrgB,
ZPR1, AT5G28781, AT2G09990, PLP4, SBT4.13, ROPGEF10, AT4G28150, AT4G01335, AT3G08810, ATPMEPCRD, AT1G64330, AT1G78740, TO2, AT5G25820, AT3G58910, AT3G17261, SPPA, VPS15, DAU1, WRKY67, AT5G16720, AT5G28465, TAF6B, BOR4, AT3G10610,
RPL10B, AT1G54355, AT5G67220, AT1G33170, AT1G13380, AT4G35987, AT3G46300, AT1G48080, AT1G19370, AT1G09590, AT3G01940, AT5G11340, AT1G50732, AT2G46420, RALFL28, NBS1, AT3G63230, AT3G13594, AT1G67105, MEE3, AT3G50880, AT4G34380, AT3G13180, AT2G44360, AT1G06250,
LOG3, AT1G26930, AT1G51090, CYSB, RSY3, ALD1, CAF1b, emb2458, AT1G64470, EXL4, PAP23, FIP2, AT5G22140, AT3G22250, GPT1, CLE5, AT3G59330, AT2G35733, AT3G45490, AT5G40490, AT1G22900, AT5G16486, TMT2, STY17, DIN2,
AT1G17790, AT1G59690, PUP6, AT2G47630, SUS6, TRXF2, AT5G04690, AT4G21240, AT4G23620, TUB6, AT1G59960, ATERDJ3A, AT4G13790, AT1G07728, AT1G19600, AT4G40042, TBL22, PP2-A7, AT1G62780, AT1G23150, AT5G37760, AT5G45469, AT4G02850, AT5G04347, IDH1,
PUP17, AT2G36340, CaS, RTFL6, WIP4, ACYB-2, AT1G01840, AT3G10015, FLA12, BZIP34, GGPS4, AT1G06980, PXY, PAL1, CYP716A1, AT4G25300, AT1G60505, PLP9, AT1G69420, CPN10, AT2G15320, RR16, AT1G68400, AT5G01030, AT4G36210,
AT3G08620, AT5G22560, AT3G18190, AT1G60770, AT2G03000, AT5G39570, AT3G24030, SBP1, AT3G19895, RALFL19, UBC16, TRM12, YSL3, CHAT, AT1G47271, AT3G45443, AT3G01060, SAMBA, AT5G14330, UNE12, NRPB8B, AT3G42380, ROP9, LOV1, SKS2,
AT2G16660, AT1G18180, GDPD2, MIR157c, AT3G54680, AT2G16594, AT5G56370, AT2G24205, AT5G44585, AT4G36580, AT1G29025, SCAB1, DND1, AT4G24290, AT5G66050, MIR157d, AT4G14820, AT5G62610, ATH1, AT3G04760, AT3G50730, AIG2L, AT1G78460, AT3G56120, AT2G47830,
AT3G09320, AT3G54802, AT5G03310, HMGB3, RPS2, AT4G15940, DOT3, AT2G09970, ULT1, AT5G01210, AT3G20885, AT1G54240, AT4G26483, AT2G41473, AT3G47850, ACA9, AT2G37890, AT2G04420, RGA1, AT1G31790, AT5G18430, AT3G61571, AT1G20310, AT3G14260, MBD3,
GIP1, CID4, OXS2, scpl35, ECA2, LAC16, NIC2, AT1G70970, SYN1, AT4G19006, AT4G26060, p24beta2, AT1G47970, AT4G38280, PMDH1, AT1G10580, AT2G05330, PNG1, AT5G23700, AT3G27270, TRX z, AT4G00520, AT4G15430, AT3G53950, AT2G32760,
AT5G44850, PAP22, IMPA-2, GATA15, AT2G26160, AT3G14860, AT2G45870, AT5G61710, KCS2, AT3G52860, AT1G68850, AT3G63233, AT3G25727, AT2G15910, RAPTOR2, RCI3, CRK29, AT3G52530, AT4G26880, RBP47C, PDE135, AT4G19150, AT5G41109, VPS22, AT1G61310,
3xHMG-box2, TTL3, PID, AT1G70590, SEC22, GR-RBP2, AT1G70380, AT3G48400, AT2G36350, DPA4, CYP708A1, AT3G02060, ABCB21, AT2G27160, RAPTOR1, AT3G57460, SAUR24, NHX4, HKL3, ECA1, ABCC3, AT3G31051, AT5G53140, AT5G63145, AT1G48010,
TET7, AT5G14410, AT5G60980, TAF15b, NRT2.7, AGL8, SCE1, AT1G57830, AT2G24550, AT2G26200, AT4G02120, AT5G19370, AT3G07080, AT3G51400, AT1G68070, AT2G35220, ACO1, AT5G13970, AT4G22310, AT1G06650, UBC22, AT5G09430, AT3G50790, SCL14, UBL5,
AT1G69610, AT3G50835, AT5G40600, TAF11b, AT2G38820, TBL20, AT3G28640, AT4G20190, AT2G45610, AT5G22490, AT1G02813, LHCA3, AT5G37900, PHYB, AT4G14230, CYP707A2, PBS2, RHS8, TPP2, AXR4, sks16, AT4G14225, AT5G08390, AT5G34780, AT5G22270,
AT5G67170, AT5G46930, MIPS1, AT1G22040, AT1G75730, AT2G18420, GPAT1, CYP81D5, AT5G13410, DXPS1, LEJ1, ARPC3, AT5G58660, AT2G38500, AT1G13200, GA2OX8, DRB4, MYBC1, AT2G31810, ALMT6, MYB53, AT5G51950, AT4G17585, AT1G23000, TAT3,
CRK32, AT1G26180, AT5G18600, ASN1, AT3G15890, AT3G12170, ROPGEF14, ADG1, RAB8C, AT5G22850, AT1G05780, AT2G32450, AT5G38170, AT2G14710, AT1G75160, AT5G58110, AT1G56020, PAS1, AT3G57100, AT1G61360, AT2G43200, AT2G26920, AT3G21590, AT5G24620, TNO1,
HEN4, APC6, GLYR1, AT1G77765, AT1G49140, AT4G28570, CRK34, AT3G20978, NRPB10, AT5G08565, MEE26, PSAH2, AT3G14395, FDM4, NP3, AT1G09245, RABH1e, AT2G47210, ERD1, AT5G11720, AT2G04300, AT1G61280, AtMYB103, AT2G25565, AT4G26480,
RPT2b, AT5G23330, AT1G76530, AT1G34280, AT4G29000, EXPA7, AT1G34770, EMB2423, AT3G12440, AT1G67700, MYB17, AT2G45161, AT2G03931, CEP3, AT1G05675, AT1G60320, AT2G30050, YSL2, AT5G39900, AT2G45020, AT1G20870, AT5G08720, AT4G16030, SRS2, NAC103,
AT3G17998, AT2G36520, AT3G60690, CWINV2, AT5G05370, RPP4, AT5G13980, AT4G19970, ATCHR12, AT2G29780, AT4G29390, PUB29, AT5G02060, AT3G18215, MYB65, J8, AT1G33790, AT1G11145, AT4G24140, RABA1d, UMAMIT47, AT4G15700, BZS1, AT5G45275, WRKY4,
AT3G53320, AT3G21940, AT1G01450, AT1G61060, AT3G09585, AT3G21460, RAN3, TH1, STZ, MYC2, UGT71B1, SEC5A, DES-1-LIKE, AT4G16745, AT1G17450, RTFL3, AT3G24517, EMB3012, AT1G05577, MES18, AT5G54531, AT1G09160, AT2G22650, PAP1, AT5G01870,
AT4G28564, MES19, AT5G63410, SWEET17, FIB, AT4G14730, AT1G68140, AT1G77540, AT1G28695, AT5G22840, AT5G01760, AT2G35290, AT5G27860, MIR162b, AT4G19770, HMG1, AT4G17765, AT5G26805, XTH31, ASP2, AT2G04910, ELF4-L4, EMB3147, PUB39, AT5G61290,
WRKY35, NOXY38, AtATG18a, AT5G62780, ILL2, AT3G12830, AT3G08650, TET9, ATXRCC1, AT2G40230, AT1G30320, AT3G13662, IPT7, AT5G51960, AT1G17200, AT2G41451, DGL1, FBP, MIR167b, AT3G29270, AT3G06690, AT4G34760, AT2G16800, AT3G53810, AT3G01705,
AT3G25130, AT4G29050, AT1G33930, AT1G28820, GATA27, AT2G26390, CDKD1;3, AT4G28915, AT1G15060, CPFTSY, SPL1, GOS12, AT4G27930, AT3G51410, AT5G57170, CSLA10, AT4G29103, AT5G50290, AT3G46930, AT3G56408, AT5G09620, AT3G21650, MPK12, AT2G23321, ROS3,
AT2G04410, AT1G16350, XTH9, AT3G48510, AT4G26680, AT3G26747, TET15, APTX, AT2G27980, AT3G61750, AT1G19040, AT3G05250, AT4G19390, AT4G02820, ADNT1, AT1G02040, PARVUS, TIP, AT5G20190, AT5G15260, GH9B11, AT3G56290, DRM3, MIR408, HPY2,
CYP76C2, AT2G46060, MIRO2, AT4G35810, HCEF1, CLE27, AT2G32179, AT1G77370, STN7, AT5G65015, AT1G22890, SWI3A, GAE5, AT3G01570, CYP714A1, UBP1B, AT2G03770, AT4G12710, EID1, GH9B7, AT5G44840, ALL1, AT1G75530, AT1G62490, AT2G03660,
AT3G17720, LCD1, AT5G66780, MKK8, NUDT22, AT5G02530, AT5G45880, MGT5, AT4G29750, At17.1, AT1G58420, HDA9, AT2G47280, ANAC026, HHP1, AT5G17760, AT4G22305, AT1G22720, AT3G08740, SIEL, AT4G35730, AT3G62840, LAP1, MEE39, AT1G75880,
LEA3, AT1G51130, AT4G06534, AT1G70770, AIB, AT5G52380, AT2G32710, AT5G28010, AT1G11060, AT1G59453, UPL6, AT5G52450, PSB29, AT5G19680, AT1G09575, AT4G17080, NFD6, AT5G55010, DCL3, AAPT1, AT3G48860, AT2G32885, EMB3142, AT1G15800, EIF4A1,
AT5G50900, AT2G42955, AT1G54950, AT2G41231, AT2G14520, DCP5, AT2G29654, UCH3, AT5G26630, AT4G37225, AT1G80060, UNE11, TH9, AT5G67488, AT1G55830, SK42, AT4G31140, NHX8, AT1G67180, MIR172c, AT4G24810, SPPL5, AT1G15970, AT4G29260, AT1G73040,
AT5G43540, AT1G55070, AT2G02835, AT3G09960, AT1G54610, AT2G20950, FTRA1, AT3G10530, HEXO2, SMB, HSFB3, AT1G23500, CYP706A3, LUP2, AT4G12830, AT2G24440, AT1G55790, AT5G48770, AT3G46340, AT2G20921, AT3G04350, AT3G24690, LBD2, AT5G49060, AT3G01580,
AT3G26540, AT1G03510, AT5G26960, PSBO2, AT4G17960, emb1381, AT1G04780, ENOC, AT2G02795, AT5G55450, XTH14, AT5G39785, MGT3, AT4G16105, AT2G14870, AT4G31740, AT4G02870, GH3.4, SBH1, AT1G69730, AT1G08125, AT5G37840, FUC1, AT1G15840, AT4G22400,
AT5G24190, AT3G09032, AT3G08520, AT1G76800, SIC, AT3G21470, AT5G04060, BGLU46, AT3G18957, AT2G36650, AT1G80610, GLTP1, HAT3, AT4G37920, AT1G16260, AT1G15240, AT4G32060, CRT1a, AT1G14200, AT4G17280, RPF2, RDH2, PERK3, AT4G03620, ZIP5,
AT5G20940, mSFC1, PLC9, AT1G14330, IAA9, AT1G09550, AT3G61678, AT4G39380, AT2G16210, CYCT1;3, AT1G45110, AT5G64830, 5PTASE13, AT4G17760, ABCG7, AT4G33040, JAZ6, CYP706A2, AT5G01230, ABCA9, PHB, AT3G07950, MAF4, AT1G73860, MIR426,
SPC98, LDA, AT4G17740, CER7, BGLU24, CPK9, RAC6, AT4G39675, AT1G65820, AT1G33820, AT5G25102, AT3G28710, AT1G77350, AT5G17190, CRR22, ASPG1, NAGK, AT1G03103, BSL2, IDH-VI, CTF18, AT5G38960, NPG1, AT1G53440, AT4G14250,
SDG16, AOX1D, AT3G17150, AT1G08210, LSH8, ERF110, AT3G55700, AT5G22680, OEP37, AT5G39220, CSLD4, KUP9, AT3G12965, PDF1B, TT8, AT4G32700, AT3G27770, AT2G35945, FER1, PLA2-DELTA, AT1G74205, AT5G63190, MIR862, AT1G11930, RABG3A,
MIR162a, AT2G43090, AT4G20115, AT1G11800, AT5G10946, AT3G54510, AT5G05400, SQS1, CLE9, EEL, AT1G76220, MIR857, WRKY72, CYP78A10, AT4G15070, RP1, AT5G48710, GSTU20, CIPK9, AT5G22690, GSTU3, POK, BGAL17, AT1G30290, PPa2,
GPAT3, AT5G10980, LpxD2, ZIP4, CSLB06, AT2G21220, AT3G28500, PHT1;3, AT1G01471, AT1G21780, CPSRP54, AT1G04770, AT2G41040, AT5G66675, AT5G44300, AT5G05050, AT1G01630, BAM2, AT4G31490, AT4G39610, AT2G45695, AT2G45910, CYP96A9, AT1G72100, AT4G15075,
CYP705A19, AT4G39560, AT4G09440, AT4G29240, AT3G18362, AT2G34530, AT4G27840, ACBP1, DSEL, AT2G43138, AT4G37235, AT3G25240, AT5G22090, AT5G11010, emb1027, AT5G05830, AT5G07330, AT4G16500, RPS4, AT1G10310, AT1G47495, AT1G53635, PYRB, RBE, AT5G65005,
AT5G48175, AT1G52825, TUB4, AT1G55950, AT1G12211, FIM1, AT5G65980, AT2G40920, SCL5, MIR169g, AT5G21900, AT2G29930, AT5G04390, GAD, AT1G77260, AT5G55770, RAD4, AT4G32800, AT3G07530, AT4G18282, HCF107, AT1G07400, AT5G63740, AT3G01950, WRKY22,
EXL7, AT1G23340, AT2G26840, SYN4, AT1G45000, AT2G03270, AT1G18430, AT3G59845, AT1G77200, AT2G01210, AT4G12690, BT4, AT5G33439, PRIN2, AT3G16560, AT5G07135, AT4G39040, AT1G48960, AT5G22555, AT1G62190, AT1G19020, PMAT1, AT3G09340, AT1G10400, ERF15,
AT1G61688, AT3G54925, PDCB1, MLO11, MEI1, AT1G50160, AT4G28140, AT5G18740, AT1G73390, AT4G36790, PHS1, AT4G39615, AT4G31480, AT1G10000, AT2G16881, UGT74F2, AT2G46915, IDH-V, HB2, AT5G45060, AT1G67148, SAG12, AT1G64100, AT4G30570, AT4G29735,
AT3G12850, STR18, AT3G04230, AT5G62580, AGL79, AT5G08305, AT5G18950, AT3G46920, ARFA1E, ABA1, AT3G09870, AT4G31980, DMS11, AT1G76840, TBL27, AT5G37485, SIP4, AT5G64220, AT3G11510, cPT5, AT1G80230, DOF6, AT5G43140, AT4G09130, AT3G52520,
ZIP3, LARP6c, AT3G59670, AT3G20365, AT3G50430, AT1G33480, AT2G20920, AT1G21340, AT3G48980, GH9B5, CRR4, ETC1, ARF14, AT4G39672, EMS1, LAP2, SAUR36, ERF71, AT4G02740, AT2G02515, AT1G47370, LRP1, RPS5, AT3G60470, AT3G46070,
WRKY31, BGLU19, AT5G41900, AGL66, AT4G32630, AT5G56990, AT3G13227, AT1G60240, GID1C, MAP1D, AT5G28090, AT2G35450, EXPA6, KCR2, AT4G27654, NF-YB5, AT1G77932, MIR319b, AT5G42930, AT3G25680, AT1G59950, PLP3b, VIM1, AT3G59020, AT4G38560,
AT3G12385, AT5G26749, AT3G06145, AT3G59660, YUC4, AT1G49580, EMB2795, AT3G57340, AT5G02850, AT3G58450, AT4G21930, AT1G28690, PPI1, AT1G56050, CNGC18, AT2G36355, AT5G38520, SYTD, AT2G39920, ECA4, AT1G76670, AT1G30550, GASA2, U3D, AT4G08395,
AT3G52440, AT1G03150, GulLO4, AT4G37230, AT3G15290, AT2G27680, AT3G60760, AT2G24330, AT3G28550, Nek7, AT2G26100, AT4G37445, AT5G63280, NFD2, AT5G08695, AT1G03250, RPL9, ZAC, AT4G22640, ELI3-2, AT1G03022, CYP71A26, AT4G22485, AT3G24700, FBS4,
AT2G20940, AT4G33860, AT1G03910, AT3G02010, AT5G43660, AT5G11230, AT3G01830, BAG1, ARR3, AT5G10630, AT5G05670, AT1G17610, SPPL4, AT1G28740, AT3G06630, AT5G49920, AT3G18360, AT1G51250, NAC090, AT3G44704, AT1G03982, MAPKKK21, IRX15-L, AT3G62890, AGO3,
AT2G01440, AT3G58060, MIR867, AT5G43730, MET18, AT1G69460, AT4G10000, AT1G80430, AT2G40390, AT3G57620, SLK2, ARF6, AT5G60010, AT4G29410, CASP4, AT5G13890, BRG2, SWEET13, AT3G52170, AT5G63010, PPME1, LOX5, GLU2, AT1G45244, AT5G55180,
WRKY41, AT1G77020, AT5G49120, AT4G17260, ZIP11, AT2G37870, COAD, AT5G06450, SLAH3, BGLU14, AT2G37950, TAF4B, AT4G10290, AT1G32910, SHN3, RH39, AT4G39680, AT1G80620, AT2G43300, AT3G59440, PRMT1A, AT4G33900, SUP, DCL2, AT1G49032,
AT1G11125, FTSZ2-1, FLS3, AT5G17270, AGL83, SWI2, AT5G02050, AT3G08960, VAD1, AT2G34355, RAC3, ARAD1, AT2G15770, AAS, CNGC9, AT1G67650, COX19-2, AT2G19850, AT1G14210, RPT2a, TRM34, AT3G29560, AT1G21420, AT1G54200, AT3G62080,
AT5G08460, BEL1, AT1G06630, TK1b, GATA17, AT5G58520, cPT9, GSTU16, AT3G09750, PIL2, BTI1, STL2P, AT1G77730, SK15, AT3G54800, AT4G32475, AT3G01690, AT3G53990, AT3G28570, MIR2111a, AT5G62730, AT3G27600, AT4G25660, VDAC2, AT3G59780,
HHP2, AT5G27880, AT4G22380, AT1G69790, AT1G28750, AT4G03250, AT2G04740, AT5G59732, NAC095, AT5G53030, AT1G43260, AT3G19550, AT3G59580, ATGSTF13, MIR163, AT3G54040, MIR166d, CFM2, MYB121, AT5G55507, AT4G20250, AT4G17680, WIH2, KNAT2, AT1G19660,
AT1G50690, AT2G34610, MIR418, BARD1, AT1G10610, AT1G51030, AT3G03620, AT3G60420, AT5G37460, AT5G63080, ALMT9, AT4G30872, TOR1, AT3G44940, AT2G41810, AT4G01280, AT1G03746, PFK6, BET9, AT1G51745, AT3G53250, AT2G29628, AT3G44785, ATB' BETA, AT1G16022,
AT1G48170, AT4G32290, AT2G16990, AT3G07440, WAKL1, NRAMP6, AT3G07450, AT4G17790, AT3G02890, AT5G38080, TINY2, AT4G18220, AT3G15055, CW9, AT2G26470, HOS3-1, IRX12, AT1G71420, AGP18, AT3G45638, AT5G24165, UCP3, AT3G01572, IAA32, AT1G28850,
AT4G21970, GATL3, MSR2, AT3G18640, AT3G45690, BLH2, AT1G76210, AT4G09432, ABCI8, AT3G51890, AT5G56420, AT2G31370, AT1G15405, AT3G15280, AT3G22160, AT2G42365, ADF11, AT2G03230, AT2G02148, AT4G30820, AT2G33440, ABCI1, MAPKKK5, AT2G34010, AT5G10120,
GH9B14, AT5G21960, AT2G18240, BIL4, AT1G06645, AT1G80510, AT3G50230, MIR397b, RD26, AT5G22470, AT1G49015, AT1G67670, AT5G27410, AT4G10500, YUC11, AT3G18150, AT5G11810, AT5G53690, AT3G07200, NS1, AT3G18960, AT3G23840, AT2G35830, AT1G66610, AGP13,
AT1G55045, AT1G04778, SKP2B, MEF20, AT2G43370, AT1G30830, JMJ18, CER2, DSPTP1, UGT71C2, AT3G20610, AT2G26135, AT4G12280, AT3G53370, AT3G19274, AT1G15280, AT2G38365, AT5G59330, AT3G48515, AT2G28755, AT2G44510, ATCS, LCR75, MYC3, AT5G58510,
ISA1, AT1G01970, CAX2, AT2G38390, AT3G63380, AT3G13432, AT2G17970, AT4G25770, DET2, BAG7, RCAR1, AT1G59710, HYR1, AT1G75150, RUS6, AT1G67510, AT2G12646, AT5G43455, AT3G11580, AOS, AT1G52630, AT3G27680, AT2G17723, EER4, AT1G03070,
AVP1, AT1G75580, AT1G60420, MYB111, AT4G26960, TCP24, AT4G39760, AT5G12010, AT5G44390, AT3G04200, HCT, AT5G55060, AT4G16560, AT1G42700, AT1G24620, CYP78A8, PAM68, AT1G23205, AT5G51590, AT5G24710, AT4G11870, AT1G51670, AT5G50801, AT1G07870, AT4G10490,
AT2G47890, AT4G38860, MIR777, AT3G05685, AT4G16270, AT4G32930, AT1G33250, AT5G08090, AT1G15810, SVR7, AT1G30016, AT1G47530, PFL, AT1G15270, PUP9, AT4G39670, AT3G32052, CYP81D7, MIR169n, AT1G05790, AT3G45400, TWD1, APRL5, RR2, ERL1,
PBS3, AT2G44820, IPT3, GalAK, AT2G14690, RCK, RARE1, TOP1BETA, CDPK6, AT1G24130, ROPGEF1, AT3G13672, AT4G16410, AT5G48860, FCLY, STS, AT5G26670, AT5G52070, AT5G41685, AT1G73440, AT1G15680, ABCG4, SIRB, AT5G53380, RALFL2,
IAA10, AT1G06135, AT1G65220, MIR405d, HB-3, AT1G54220, AT1G73550, GEA6, AT5G42203, ZYP1b, AT4G22517, AT3G09970, AT3G02910, AT2G28710, AT4G13500, CDS1, FRO5, NRT2.3, AT1G80700, AT3G51150, CDT1, AT4G31860, AT5G10620, AT4G25040, AT3G62930

Regulon: SPL9 binding targets
Family: SBP
Product: squamosa promoter binding protein-like 9
GEO sample: GSM1925639
